microRNA set: chromosome organization (GO:0051276)
Species: Rattus norvegicus
Database: miEAA, GO Annotations indirect mature

microRNAs (10):
rno-miR-34a-5p, rno-miR-181a-5p, rno-miR-106b-5p, rno-miR-30c-5p, rno-miR-30a-5p, rno-miR-93-5p, rno-miR-18a-5p, rno-let-7a-5p, rno-miR-134-5p, rno-miR-30b-5p
